miR-877-5p
Homo sapiens, TargetScan Human 7.2

Method: predicted from conserved seed matches in 3' UTRs; 8mer sites are usually the strongest, then 7mer-m8 and 7mer-A1

Predicted targets whose best site is 7mer-a1 (25):
- ARHGAP19 (Rho GTPase activating protein 19)
- ATXN1L (ataxin 1 like)
- BAMBI (BMP and activin membrane bound inhibitor)
- CD248 (CD248 molecule)
- CDKN1B (cyclin dependent kinase inhibitor 1B)
- CLTC (clathrin heavy chain)
- CYP46A1 (cytochrome P450 family 46 subfamily A member 1)
- DPY19L3 (dpy-19 like C-mannosyltransferase 3)
- DTWD2 (DTW motif tRNA-uridine aminocarboxypropyltransferase 2)
- FAM204A (family with sequence similarity 204 member A)
- KAT7 (lysine acetyltransferase 7)
- KDM5C (lysine demethylase 5C)
- LIAS (lipoic acid synthetase)
- PROSER2 (proline and serine rich 2)
- RELCH (RAB11 binding and LisH domain, coiled-coil and HEAT repeat containing)
- SNX30 (sorting nexin family member 30)
- SYT7 (synaptotagmin 7)
- TCEANC2 (transcription elongation factor A N-terminal and central domain containing 2)
- TENT2 (terminal nucleotidyltransferase 2)
- TPST2 (tyrosylprotein sulfotransferase 2)
- USP46 (ubiquitin specific peptidase 46)
- WDR7 (WD repeat domain 7)
- YPEL2 (yippee like 2)
- ZBTB20 (zinc finger and BTB domain containing 20)
- ZC3H6 (zinc finger CCCH-type containing 6)

Predicted targets whose best site is 7mer-m8 (42):
- AC022784.3
- AOX1 (aldehyde oxidase 1)
- BAZ2B (bromodomain adjacent to zinc finger domain 2B)
- BEND6 (BEN domain containing 6)
- CBFA2T3 (CBFA2/RUNX1 partner transcriptional co-repressor 3)
- CBL (Cbl proto-oncogene)
- COX20 (cytochrome c oxidase assembly factor COX20)
- DCX (doublecortin)
- DNMT3A (DNA methyltransferase 3 alpha)
- ELOA (elongin A)
- FKBP5 (FKBP prolyl isomerase 5)
- FOXP4 (forkhead box P4)
- HNRNPC (heterogeneous nuclear ribonucleoprotein C)
- HOXB8 (homeobox B8)
- IGF2BP2 (insulin like growth factor 2 mRNA binding protein 2)
- MCAM (melanoma cell adhesion molecule)
- MTDH (metadherin)
- MTHFD1L (methylenetetrahydrofolate dehydrogenase (NADP+ dependent) 1 like)
- NEBL (nebulette)
- NMNAT2 (nicotinamide nucleotide adenylyltransferase 2)
- NRK (Nik related kinase)
- ORC2 (origin recognition complex subunit 2)
- OTOF (otoferlin)
- PFKM (phosphofructokinase, muscle)
- PLPP3 (phospholipid phosphatase 3)
- PRDM4 (PR/SET domain 4)
- RALBP1 (ralA binding protein 1)
- RNF152 (ring finger protein 152)
- SESN3 (sestrin 3)
- SHISA6 (shisa family member 6)
- SHISA9 (shisa family member 9)
- SKIL (SKI like proto-oncogene)
- SRPX2 (sushi repeat containing protein X-linked 2)
- SYNCRIP (synaptotagmin binding cytoplasmic RNA interacting protein)
- TMPRSS11BNL (TMPRSS11B N-terminal like (pseudogene))
- TP53INP2 (tumor protein p53 inducible nuclear protein 2)
- TWF2 (twinfilin actin binding protein 2)
- VLDLR (very low density lipoprotein receptor)
- WWC1 (WW and C2 domain containing 1)
- XKRX (XK related X-linked)
- ZNF280C (zinc finger protein 280C)
- ZNF827 (zinc finger protein 827)

Predicted targets whose best site is 8mer (64):
- AAK1 (AP2 associated kinase 1)
- ADAMTSL1 (ADAMTS like 1)
- ANKFY1 (ankyrin repeat and FYVE domain containing 1)
- ATP2B1 (ATPase plasma membrane Ca2+ transporting 1)
- CAPN7 (calpain 7)
- CCN5 (cellular communication network factor 5)
- CDC40 (cell division cycle 40)
- CNP (2',3'-cyclic nucleotide 3' phosphodiesterase)
- COL6A3 (collagen type VI alpha 3 chain)
- CSNK1G3 (casein kinase 1 gamma 3)
- DCAF12 (DDB1 and CUL4 associated factor 12)
- DHTKD1 (dehydrogenase E1 and transketolase domain containing 1)
- EID1 (EP300 interacting inhibitor of differentiation 1)
- EIF1AX (eukaryotic translation initiation factor 1A X-linked)
- ELF1 (E74 like ETS transcription factor 1)
- FAM167A (family with sequence similarity 167 member A)
- FOXM1 (forkhead box M1)
- FRMD3 (FERM domain containing 3)
- FSD1L (fibronectin type III and SPRY domain containing 1 like)
- FXR2 (FMR1 autosomal homolog 2)
- HAND2 (heart and neural crest derivatives expressed 2)
- HSD11B1 (hydroxysteroid 11-beta dehydrogenase 1)
- IL1RAPL1 (interleukin 1 receptor accessory protein like 1)
- ISX (intestine specific homeobox)
- KATNBL1 (katanin regulatory subunit B1 like 1)
- KIAA0930 (KIAA0930)
- KIF6 (kinesin family member 6)
- KLHL18 (kelch like family member 18)
- KLHL24 (kelch like family member 24)
- KRAS (KRas proto-oncogene, GTPase)
- KRTAP4-9 (keratin associated protein 4-9)
- LINC02312 (long independently transcribed non-coding RNA 2312)
- LPCAT2 (lysophosphatidylcholine acyltransferase 2)
- MAT1A (methionine adenosyltransferase 1A)
- METTL22 (methyltransferase 22, Kin17 lysine)
- NCOR1 (nuclear receptor corepressor 1)
- NR4A3 (nuclear receptor subfamily 4 group A member 3)
- ORAI1 (ORAI calcium release-activated calcium modulator 1)
- PALM2
- PBRM1 (polybromo 1)
- PDHB (pyruvate dehydrogenase E1 subunit beta)
- PDPN (podoplanin)
- PLCE1 (phospholipase C epsilon 1)
- PLEKHA3 (pleckstrin homology domain containing A3)
- PLEKHG3 (pleckstrin homology and RhoGEF domain containing G3)
- POLH (DNA polymerase eta)
- PRMT6 (protein arginine methyltransferase 6)
- RFTN2 (raftlin family member 2)
- SAP30L (SAP30 like)
- SBNO1 (strawberry notch homolog 1)
- SCN3A (sodium voltage-gated channel alpha subunit 3)
- SHB (SH2 domain containing adaptor protein B)
- SIGLEC5 (sialic acid binding Ig like lectin 5)
- SLC38A9 (solute carrier family 38 member 9)
- SLCO3A1 (solute carrier organic anion transporter family member 3A1)
- SORBS3 (sorbin and SH3 domain containing 3)
- TMCC2 (transmembrane and coiled-coil domain family 2)
- TMED7 (transmembrane p24 trafficking protein 7)
- TSPAN6 (tetraspanin 6)
- UBN2 (ubinuclein 2)
- VPS41 (VPS41 subunit of HOPS complex)
- WTIP (WT1 interacting protein)
- YLPM1 (YLP motif containing 1)
- ZNF174 (zinc finger protein 174)
